microRNA set: UGAACUG
Species: Mus musculus
Database: miEAA, miRBase Seed family mature

microRNAs (1):
- mmu-miR-203b-3p
